# WAY-331856

Organism: Homo sapiens
Source: Probes & Drugs

Targets (5):
- ALDH1A1 (aldehyde dehydrogenase 1 family member A1): biochemical pActivity 4.75
- IMPA1 (inositol monophosphatase 1): biochemical pActivity 4.55
- LMNA (lamin A/C): biochemical pActivity 4.8
- TGR: biochemical pActivity 4.55
- TSHR (thyroid stimulating hormone receptor): biochemical pActivity 4.6
